Transcription factor: FOXR2 (forkhead box R2)
Species: Homo sapiens
Database: ChEA3 tissue library, colon
Content: genes co-expressed with the factor in samples of this tissue

Co-expressed genes (300):
KRTAP20-2, RP11-278L15.3, RP4-657M3.2, ELK1P1, RP11-351E7.2, OR5BN2P, PPP6R2P1, CCNJP1, SPRR2B, OR6C1, GS1-594A7.5, RP11-1081L13.3, RP4-551E13.2, FAM166AP9, HMGN1P6, ABCB10P1, OR5AR1, ARL2BPP2, OR4K17, CYP11B2, AC062016.1, WBP1LP10, RP11-796L2.1, RP11-419C19.1, RP11-404J24.1,
PHKG1P4, HNRNPDLP1, KRTAP9-9, RNASE12, RP5-1014O16.1, HNF4GP1, RP11-587P21.1, GRAMD4P1, RP4-663N10.3, RP11-480G3.1, RPL7AP13, OR2G6, AC092162.2, FABP5P4, DUX4L8, DUX4L4, RP11-510M2.8, OR2T27, PPP1R26P3, ZNF114P1, DPRXP7, RP11-478B11.2, BNIP3P31, RP11-1094M14.1, DUX4L19,
RP5-1050K3.3, XTBD1P1, RP11-1281K21.9, OR14C36, OR5B15P, FRMD8P1, PHB1P17, CT47A12, OR7E106P, RP11-13L2.1, OR51L1, FAM90A23, HMGN2P39, RP11-101K23.1, OR5H8, RP3-352A20.1, ENPP7P13, HSPE1P12, ZNF734P, RP11-261B23.1, RP11-621H8.2, RBM22P7, FLYWCH1P1, RP11-476I15.6, PRR23B,
PRAMEF4, OR4C1P, OR8B8, RP11-168J5.2, CTC-457E21.7, RP11-1437A8.2, RP11-56L13.6, SNRPEP8, RP11-598O8.1, SEPTIN14P24, C1orf185, RP11-513D4.3, RP11-401G5.1, AC013269.5, AC008069.2, ABC9-43961700F1.1, RP11-63K6.5, RP11-804M7.2, RP11-683L23.6, SAPCD2P1, RP11-347H15.6, AC073264.6, RP11-548K12.9, FAM90A12, RPS3AP1,
GPR78, OR4R2P, RP11-511I11.2, REXO1L3P, OR8A2P, MRPS33P4, REN, SNRPBP1, RP5-905H7.10, TMCC1P1, RP1-191J18.65, RP11-641A6.8, USP17L18, RP11-363G10.3, RP11-432M8.7, RP11-529P9.1, HELT, RP11-573C10.1, BMP15, RP11-583F24.3, MTND2P7, CTA-292E10.7, KRT16P2, OR6N1, RP11-621H8.1,
DRAXINP1, RP11-529A4.5, RP5-937E21.1, GS1-257G1.1, OR4Q2, MTCO1P51, BHLHE23, RP11-822E23.5, REXO1L6P, DUX4L16, RP11-221H10.1, KRT7, RP11-50O21.1, RP11-432M8.9, OR4A19P, CH17-248H7.3, MED15P6, RPL7P40, OR6J1, RP5-1168A5.1, RP11-300I6.5, RPSAP59, OR5L2, DEFT1P2, HNRNPCL3,
RP1-225L15.1, OR10H5, DUX4L26, TUBBP8, RP11-313I2.5, FOXN3P1, AC104772.1, SP7, RP11-547M24.1, OR2AP1, RP11-344L21.1, CH17-53B9.4, RP11-395C17.1, GXYLT1P2, ESRRAP1, RP11-359P18.6, RIMBP3B, IGFL1P2, RP11-23B7.4, CTD-2593A12.2, RP11-630H24.3, RP5-1108M17.5, RP11-613E4.5, GOT2P1, RP11-279E1.1,
BOD1P1, FAM218BP, CT476828.20, OR4K5, AKIRIN1P2, RP11-160C18.5, PADI1, RP11-989E6.1, RP11-281O15.2, RP11-45P22.2, RP4-735N21.1, RP11-1152B5.1, PWWP2AP1, MTCO3P42, MTCO2P8, EDDM3DP, GS1-111G14.1, IL9RP2, OPTC, DDX11L5, KRTAP9-1, OR8K5, CTD-2008O4.1, CTD-2269E23.4, OR2AO1P,
NECTIN4, CICP19, RP11-357J22.1, PLAAT2, CTD-2616J11.15, RPS21P1, CTD-2530H12.5, AC018696.1, RP11-345F18.1, DUX4L33, NOBOX, RP11-108B14.1, PTMAP5, RP1-107N3.1, UBTFL7, RP11-313E19.1, TBC1D3P4, OR7E160P, RP11-591L14.1, AC087499.9, ADAM30, S100A14, RP11-1006G14.5, KRT13, MTND6P10,
AL596220.1, RP11-510M2.4, OR51A8P, KPLCE, RP11-638L3.2, PAGE3, CTB-83J4.3, RP11-210H10__A.1, PCARE, FTLP16, RP4-775C13.3, TRAJ56, ROCK1P1, RNF113B, RP11-107P7.1, TSEN2P1, MRPL57P6, USP17L9P, ACTN4P2, COX5BP7, TAAR1, ATP6V0E1P3, RP11-126O22.9, CT476828.21, CT476828.5,
RP11-93K22.7, RP11-60C6.6, OR2V2, NXF4, FLNB, OR8A1, MRPL20P1, FKBP4P2, OR2AJ1, TUBA3C, RP11-8L8.1, RP11-321E2.8, SPANXN5, RP11-272M24.2, NDUFB1P2, RP4-614C10.5, OR5M3, GUSBP10, AF228730.5, RP11-42L13.3, RP11-554D14.1, RARRES2P10, PPL, FAM220BP, OR4C15,
EIF4A1P9, RP11-26C10.1, AE000660.4, LAMTOR3P1, FER1L4, ELOA3P, DUX4L34, AL133247.3, PHKA1P1, PAGE1, TTC39CP1, MRPL9P1, RP11-1137G4.4, OR2P1P, RP4-595K12.2, CCT8L2, FAM25C, KRT16P5, POM121L12, ZFYVE9P1, HMGN1P16, OR2AT4, ASCL4, OR5P1P, RP11-428L21.2
